intrinsic cardiomyopathy
Xenopus laevis, Alliance of Genome Resources disease annotations

A cardiomyopathy that is characterized as weakness in the muscle of the heart that is not due to an identifiable external cause.

Identifier: DOID:0060036
Parent terms: is a cardiomyopathy
Child terms with annotated genes: arrhythmogenic right ventricular cardiomyopathy (25); left ventricular noncompaction (8); hypertrophic cardiomyopathy (113); dilated cardiomyopathy (243); long QT syndrome (29); restrictive cardiomyopathy (15)
Further genes annotated only to more specific terms: 348
Evidence codes: IEA electronic annotation

Associated genes (4):
- nppa.L (natriuretic peptide A L homeolog): marker via orthology, IEA based on NPPA (Hsa)
- traf6.S (TNF receptor associated factor 6 S homeolog): marker via orthology, IEA based on TRAF6 (Hsa)
- nppa.S (natriuretic peptide A S homeolog): marker via orthology, IEA based on NPPA (Hsa)
- traf6.L (TNF receptor associated factor 6 L homeolog): marker via orthology, IEA based on TRAF6 (Hsa)
